Organism: Dictyostelium discoideum
Source: Gene Ontology annotations
Aspect: molecular function
Evidence codes: IBA biological aspect of ancestor; IEA electronic annotation; IMP mutant phenotype; TAS traceable author statement

Genes annotated directly (4):
- DDB_G0270106 (hypothetical protein): enables, IEA; IBA
- DDB_G0288001 (hypothetical protein): enables, IBA
- fcsA (fatty acyl-CoA synthetase): enables, TAS PMID:14629118; IEA; IBA
- fcsB (fatty acyl-CoA synthetase): enables, IMP PMID:22647904; IEA; IBA

GO term: long-chain fatty acid-CoA ligase activity
Catalysis of the reaction: a long-chain fatty acid + ATP + CoA = a long-chain fatty acyl-CoA + AMP + diphosphate. A long-chain fatty acid has an aliphatic tail containing 13 to 22 carbons.
Identifier: GO:0004467
Synonyms: long-chain acyl-CoA synthetase activity; long-chain-fatty-acid-CoA ligase activity; long-chain-fatty-acyl-CoA synthetase activity
Parent terms: is a fatty acid-CoA ligase activity
